Organism: Homo sapiens
Source: Harmonizome dataset Reactome Pathways 2014
Set type: pathway

Genes (12):
ACAN FMOD GLB1 GLB1L GNS HEXA HEXB KERA LUM OGN OMD PRELP

Set: Keratan sulfate degradation
The chemical reactions and pathways resulting in the breakdown of keratan sulfate, a glycosaminoglycan with repeat units consisting of beta-1,4-linked D-galactopyranosyl-beta-(1,4)-N-acetyl-D-glucosamine 6-sulfate and with variable amounts of fucose, sialic acid and mannose units; keratan sulfate chains are covalently linked by a glycosidic attachment through the trisaccharide galactosyl-galactosyl-xylose to peptidyl-threonine or serine residues. (Gene Ontology, GO_0042340)
Link: http://www.reactome.org/PathwayBrowser/#/R-HSA-2022857
